Compound: WAY-330324
Species: Homo sapiens
Database: Probes & Drugs

Targets (4):
- KDM4E (lysine demethylase 4E): biochemical pActivity 4.5
- HPGD (15-hydroxyprostaglandin dehydrogenase): biochemical pActivity 4.5
- TSHR (thyroid stimulating hormone receptor): biochemical pActivity 4.5
- HSD17B10 (hydroxysteroid 17-beta dehydrogenase 10): biochemical pActivity 4.9
